cellular response to lipid hydroperoxide
Sus scrofa, Gene Ontology annotations

Any process that results in a change in state or activity of a cell (in terms of movement, secretion, enzyme production, gene expression, etc.) as a result of a lipid hydroperoxide stimulus. Lipid hydroperoxide is the highly reactive primary oxygenated products of polyunsaturated fatty acids.

Identifier: GO:0071449
Synonyms: cellular response to LHPO
Parent terms: is a response to lipid hydroperoxide; is a cellular response to lipid; is a cellular response to hydroperoxide
Aspect: biological process
Evidence codes: IEA electronic annotation

Genes annotated directly (1):
- MGST1 (microsomal glutathione S-transferase 1): involved in, IEA
